Organism: Macaca mulatta
Source: Gene Ontology annotations
Aspect: biological process
Evidence codes: IEA electronic annotation

Genes annotated directly: involved in, IEA (4):
- IGSF11 (immunoglobulin superfamily member 11)
- PTPRS (protein tyrosine phosphatase receptor type S)
- FGF22 (fibroblast growth factor 22)
- PTPRD (protein tyrosine phosphatase receptor type D)

Further genes annotated to more specific terms (236):
DLG2, BEST1, PRRT2, BEGAIN, NOTCH1, SYT8, GABRB2, CHRND, SLC17A7, HTR1F, AGRN, APBA3, CACNB4, HTR1D, P2RX7, RIC3, SNAP47, PDZD11, SYT4, UNC13B, INSYN1, NPY5R, GLRB, CEP89, NTRK2,
SYT7, CHRNB3, BDNF, C1QTNF3, DOC2G, HRH1, CHRNA5, CHRNA4, SLC17A8, A0A5F7ZVD9, SLC5A7, CNR2, HRH2, CPLX1, C1QL4, SLC6A5, OPRL1, SYT13, CPLX3, SV2B, CHRNB4, APBA2, GABRA2, CHRNA1, SYT2,
STX11, HTR2A, CHRNG, SYT5, NPR2, STX1B, DRD3, INPP1, SNAP29, CNIH3, GRIN2A, GABRQ, CBLN2, CACNB2, SPG11, SYT11, GABRP, CHRNB2, EEA1, SHC3, OTOF, GABRB1, MPP2, HTR5A, CHRM3,
VPS54, GABRR3, STAC3, DRD1, GABRG3, SYT3, CHRNA10, CBLN3, UNC13A, LOC719678, DLG1, RAB3A, SYN2, UNC13C, GRIN3B, RAPSN, GRIK3, SYT9, C1QL2, SNCG, STXBP3, P2RX2, CNIH2, DRD5, GRID2,
SNAP23, RIMS3, CACNA1E, STXBP2, PNOC, P2RX1, DRD2, NPAS4, GABRG1, GLRA4, IGSF21, GRIK2, CBLN4, DLG4, GRIA3, HRH3, GRIK1, LRRK2, HRH4, CHRNA6, DOC2B, HTR7, RPH3AL, GRIN3A, SV2A,
INSYN2A, CHRNB1, CPLX4, GLRA2, SYT10, SNAP25, CNR1, CADM1, GABRA5, SV2C, GRIA2, FCHSD1, CHRNA2, DRD4, GABRA4, IL1RAP, P2RX3, NAPA, NR3C1, GRIN2C, C1QL3, GRIN1, CHRNA7, PRKCG, STXBP1,
GABRE, ELFN2, EXOC4, CADPS2, CHAT, CHRM2, HTR1B, HTR2C, GABRR1, GRM7, CBLN1, RIMS2, HTR6, STX2, CADPS, HTR2B, GRIA4, CHRM5, GABRA1, SLC6A2, DAGLA, NLGN3, SNAPIN, PLAT, GABRA6,
DAG1, IL1RAPL1, SLC17A6, C1QL1, ELFN1, PPFIA3, CHRNA3, TENM2, GLRA1, NAPB, APBA1, PMCH, SHISA6, RIMS1, TH, SYN1, CACNA1B, HAPLN4, P2RX6, GRIN2D, DOC2A, SLC18A3, CHRNE, SNCB, VAMP2,
SYT1, P2RX5, GABRB3, GUCY1A1, SYN3, GABRR2, LIN7A, CRHBP, EFR3A, STX1A, DLG3, SYT6, CHRNA9, F2R, GABRA3, EFNB3, SNCA, GABRD, CACNA1A, FCHSD2, RPH3A, LIN7B, FABP5, GABRG2, GRIK5,
CRH, GRIN2B, HTR4, P2RX4, STX19, GRIK4, GLRA3, HTR1E, CHRM4, GRID1, HTR1A

GO term: trans-synaptic signaling
Cell-cell signaling in either direction across the synaptic cleft.
Identifier: GO:0099537
Parent terms: is a synaptic signaling
Child terms with annotated genes: anterograde trans-synaptic signaling (212); retrograde trans-synaptic signaling (7); trans-synaptic signaling by BDNF (3); trans-synaptic signaling by lipid (5); trans-synaptic signaling by soluble gas (1); trans-synaptic signaling by trans-synaptic complex (13); trans-synaptic signaling, modulating synaptic transmission (19)
